Organism: Drosophila melanogaster
Source: FlyBase phenotype annotations (phenotypic class, or the anatomical structure affected)

Genes whose perturbation gives this phenotype (7):
- drk (downstream of receptor kinase): drk<unspecified> PMID:9056779
- Ras85D (Ras oncogene at 85D): Ras85D<e2F> PMID:9056779
- rho (rhomboid): rho<6> PMID:8608867; rho<6> PMID:9056779; rho<hs.PSt> PMID:9056779
- pnt (pointed): pnt<07825Δ78> PMID:9056779
- Sos (Son of sevenless): Sos<unspecified> PMID:9056779
- Egfr (Epidermal growth factor receptor): Egfr<f6> PMID:9056779
- spi (spitz): spi<unspecified> PMID:9056779

Phenotype: abdominal 3 ventral monoscolopidial chordotonal organ vch1
Any abdominal ventral monoscolopidial chordotonal organ vch1 (FBbt:00002904) that is part of some abdominal segment 3 (FBbt:00000024).
Identifier: FBbt:00002907
Parent terms: is a abdominal ventral monoscolopidial chordotonal organ vch1; part of larval abdominal segment 3
